Disease: Hailey-Hailey disease
Species: Caenorhabditis elegans
Database: Alliance of Genome Resources disease annotations
Description: A pemphigus that is characterized by recurring blistering most commonly occurring in the folds of the skin, particularly the groin and axillary regions, and has material basis in mutations in the ATP2C1 gene that result in loss of adhesion within the skin. Other sites of the body, such as the neck, perianal, and submammary regions, may likewise be affected.
Identifier: DOID:0050429
Synonyms: ATP2C1-RELATED CONDITION; ATP2C1-RELATED DISORDERS; BCPM; benign chronic pemphigus; benign familial pemphigus; familial benign chronic pemphigus
Parent terms: is a autosomal dominant disease; is a Genetic Skin Diseases; is a pemphigus
Evidence codes: IEA electronic annotation

Associated genes (4):
- mca-1 (Plasma membrane calcium-transporting ATPase mca-1): implicated via orthology, IEA based on PMC1 (Sce)
- mca-2 (Calcium-transporting ATPase): implicated via orthology, IEA based on PMC1 (Sce)
- mca-3 (Calcium-transporting ATPase): implicated via orthology, IEA based on PMC1 (Sce)
- pmr-1 (Calcium-transporting ATPase): implicated via orthology, IEA based on ATP2C1 (Hsa), Atp2c1 (Mmu), PMR1 (Sce)
